Gene list: PE(24:1(15Z)/24:1(15Z))
Species: Homo sapiens
Database: Harmonizome dataset HMDB Metabolites of Enzymes
Link: http://www.hmdb.ca/metabolites/HMDB09773
Set type: metabolite
Association: protein-metabolite associations by manual literature curation
Measurement: association by literature curation

Genes (42):
PLA2G10, PLA2G6, SELENOI, PLD2, ATP8B1, ATP11C, PEMT, PLA2G3, ATP8B3, ATP8B4, ATP8B2, PLSCR3, PLA2G4A, PLSCR5, ATP10B, PEBP4, PLD3, ATP10D, CEPT1, PLTP, PLSCR2, ATP9A, ATP8A1, ATP11A, ATP11B,
PEBP1, PLA2G1B, PLA2G2D, PLD4, PLSCR4, PLA2G4B, ATP10A, PISD, PLA2G5, PLA2G2F, ATP8A2, NAPEPLD, PLA2G2E, PLA2G12B, ABHD4, PLSCR1, PLD1
